GO term: detection of mechanical stimulus involved in sensory perception of touch
Species: Rattus norvegicus
Database: Gene Ontology annotations
Description: The series of events involved in the perception of touch in which a mechanical stimulus is received and converted into a molecular signal.
Identifier: GO:0050976
Synonyms: perception of touch, detection of mechanical stimulus; perception of touch, sensory detection of mechanical stimulus; perception of touch, sensory transduction of mechanical stimulus; sensory detection of mechanical stimulus during perception of touch; sensory transduction of mechanical stimulus during perception of touch; tactition, sensory detection of mechanical stimulus
Parent terms: is a detection of mechanical stimulus involved in sensory perception; part of sensory perception of touch
Aspect: biological process
Evidence codes: IEA electronic annotation; IMP mutant phenotype; ISO sequence orthology; ISS sequence or structural similarity

Genes annotated directly (4):
- Kcna1 (potassium voltage-gated channel subfamily A member 1): involved in, ISS; ISO
- Kcnk2 (potassium two pore domain channel subfamily K member 2): involved in, IMP PMID:31630908
- Kcnk4 (potassium two pore domain channel subfamily K member 4): involved in, IMP PMID:31630908; ISS; IEA; ISO
- Tmem87a (transmembrane protein 87A): involved in, ISO
